Organism: Homo sapiens
Source: Harmonizome dataset DEPOD Substrates of Phosphatases
Set type: phosphatase
Association: substrate-phosphatase associations from curation of literature and protein informatics databases
Measurement: association by data aggregation

Genes (3):
CD247, LCK, ZAP70

Gene list: PTPN22
protein tyrosine phosphatase, non-receptor type 22 (lymphoid). This gene encodes of member of the non-receptor class 4 subfamily of the protein-tyrosine phosphatase family. The encoded protein is a lymphoid-specific intracellular phosphatase that associates with the molecular adapter protein CBL and may be involved in regulating CBL function in the T-cell receptor signaling pathway. Mutations in this gene may be associated with a range of autoimmune disorders including Type 1 Diabetes, rheumatoid arthritis, systemic lupus erythematosus and Graves' disease. Alternatively spliced transcript variants encoding distinct isoforms have been described. [provided by RefSeq, Mar 2009] (NCBI Entrez Gene Database, 26191)
Link: http://www.koehn.embl.de/depod/showp.php?gene=PTPN22
